Organism: Homo sapiens
Source: miEAA, NPInter mature

microRNAs (31):
hsa-miR-196b-3p hsa-miR-363-3p hsa-miR-1286 hsa-miR-200c-3p hsa-miR-374b-3p hsa-miR-1225-3p hsa-miR-3165 hsa-miR-510-5p hsa-miR-429 hsa-miR-3159 hsa-miR-378a-3p hsa-miR-1293 hsa-miR-6866-3p hsa-miR-4284 hsa-miR-26b-3p hsa-miR-2115-3p hsa-miR-940 hsa-miR-196a-3p hsa-miR-634 hsa-miR-571 hsa-miR-561-3p hsa-miR-27b-3p hsa-miR-1297 hsa-miR-3138 hsa-miR-498-5p
hsa-miR-1305 hsa-miR-30b-3p hsa-miR-26a-2-3p hsa-miR-2355-5p hsa-miR-670-5p hsa-miR-200b-5p

microRNA set: TERF1
